Organism: Homo sapiens
Source: Harmonizome dataset HuGE Navigator Gene-Phenotype Associations
Set type: phenotype
Association: gene-phenotype associations by automated GWAS curation
Measurement: genetic association by text-mining

Genes (11):
APOH, CCDC122, HLA-DRB1, IFNG, LACC1, LRRK2, MRC1, NOD2, RIPK2, SLC11A1, TNFSF15

Set: Leprosy, Paucibacillary
